Organism: Homo sapiens
Source: DSigDB
Evidence: Therapeutic Target Database

Inhibitor (4):
- GRIA1 (glutamate ionotropic receptor AMPA type subunit 1)
- GRIN2A (glutamate ionotropic receptor NMDA type subunit 2A)
- GRIN2B (glutamate ionotropic receptor NMDA type subunit 2B)
- GRIN1 (glutamate ionotropic receptor NMDA type subunit 1)

Compound: CHEMBL80649
